# Cell cycle

Organism: Homo sapiens
Source: Enrichr library BioPlanet 2019
Set type: genes taking part in a curated pathway
Resource: https://tripod.nih.gov/bioplanet/

Genes (453):
NDC80, PSMD11, DNA2, ABL1, BUB1, CKAP5, MAD2L2, CLSPN, GORASP1, CEP192, MCM7, CDCA8, CEP131, PSMC6, HDAC5, H2BC9, SKP1P2, TERF1, H2BC12L, CDH1, CCNA2, SMC1A, BRCA1, CCNH, MCM3,
TUBG1, PSMB3, PSMA7, PSMD3, CDKN1B, KIF2A, H2BC1, XPO1, PPP2R1B, ATRIP, NEDD1, UBB, SYCE2, TUBGCP5, RAD9A, CCNA1, CLASP1, CEP70, RUVBL2, PSMB1, CDK7, H2BC11, HDAC6, SKA1, NUP107,
H2AZ1, ZWILCH, TUBB4B, PSMD6, ODF2, E2F5, CDK4, MNAT1, PLK1, SYNE2, GMNN, MCM4, ANAPC5, CDK5RAP2, SDCCAG8, CENPT, CSNK1D, E2F3, SYNE1, CDC16, ZWINT, GINS1, CCND3, ZW10, CENPH,
MAD2L1, PSMA5, NUP98, PSMD1, CEP152, LIG1, NSL1, H3-4, CEP41, MDM2, RPA3, H2BC15, CHEK2, POLD1, TUBG2, SKP2, H2AC18, ORC1, SYCE1, UBE2D1, PPP2R5A, CDK11A, CENPI, CDKN2D, TBC1D8,
MCM2, CREBBP, PSMD4, PSMC3, TUBGCP2, CENPA, NHP2, CENPS, MAPRE1, LIN54, EP300, CCND1, PPP2R2A, RFC1, KIF2C, CPAP, ORC3, STAG3, GINS4, PPP2R3B, HUS1, CDC14A, H2BC14, CDC25A, ANAPC11,
ANAPC4, H2AC14, GADD45A, PKMYT1, CDKN1C, CENPK, UBA52, CENPU, PSMB2, H2AC4, TERF2, UBE2I, CKS1B, ITGB3BP, GSK3B, AURKB, MAX, PCNA, CNTRL, MCM9, CEP78, MIS18BP1, TOP2A, LIN9, REC8,
H2BC12, RPS27, NUDC, CENPE, SFN, MEN1, TP53, ATR, CENPC, CEP57, PPP2CA, PRKACA, CETN2, TEX12, RPA2, CDT1, PSMD14, DYNLL1, NUF2, CDC45, LMNA, CCNB3, POLD3, PSMD12, WEE1,
UBE2E1, H2AX, CDKN2C, CENPF, TUBA1A, TERT, PSME1, ORC5, E2F6, POLE2, CDC27, SGO2, NUMA1, SMAD4, ANAPC7, KITLG, MCM6, PRIM2, POLA2, FZR1, SYCP3, CENPN, SMAD3, PPP2CB, CCNB1,
HDAC3, TTK, NDE1, HDAC7, WRAP53, HDAC4, PAFAH1B1, AURKA, YWHAB, CCND2, CDK2, FBXO5, SEH1L, CENPP, NINL, SPC25, H2BC21, SYCP2, ANAPC13, TERF2IP, TFDP2, ORC2, PSME4, ALMS1, AHCTF1,
DCTN3, NUP43, RFC4, RBBP7, HAUS2, CLASP2, NUP37, RPA4, CCP110, CENPO, H2AC6, PSMB4, TGFB3, HDAC2, ARF1, PSMB10, SEC13, OIP5, CEP43, H2AC20, H2BC4, KIF2B, DIDO1, PSME2, KIF18A,
COP1, MCM10, CHEK1, WEE2, BTRC, SMC1B, YWHAH, PPP2R5D, TUBB, PSMD7, RFC5, CDC14B, TAOK1, NPM1, PSMD8, PSMD2, SKP1, CDKN1A, DYNC1I2, PSME3, RANGAP1, CDC25C, CDK1, BIRC5, KNTC1,
YWHAQ, RAD9B, OFD1, RPA1, TUBGCP6, PSMA3, ORC4, RAD1, NEK2, H2BC5, SKA2, RB1, YWHAE, KNL1, PSMB9, PPP1CC, PSMA1, CDC26, PPP2R5C, PSMC2, PPP2R5B, FKBP6, RAD21, RBBP4, GINS2,
HSP90AA1, ANAPC2, UBE2C, POLE, ESPL1, E2F1, RAD17, TK2, CCNB2, H2BC3, PPP2R1A, DBF4, PSMB7, NUP85, TGFB1, ACTR1A, POT1, HDAC8, CCNE2, SPDL1, TFDP1, TUBGCP4, H2AB1, RRM2, RFC2,
TUBB4A, ANAPC10, MYC, DCTN2, PSMD9, PSMB5, CLIP1, YWHAZ, PRKAR2B, E2F2, UBC, HDAC1, PSMC4, PSMC1, CENPM, CEP72, PSMD5, ERCC6L, PSMA6, CSNK1E, LIN52, ATM, PSMA4, CDC20, ACD,
PSMF1, SFI1, GADD45B, DYNC1H1, PPP2R5E, MIS18A, PSMA8, AKAP9, DKC1, DYRK1A, PSMB8, SYCP1, CDKN2A, BUB1B, STAG2, DCTN1, LMNB1, CDC7, CEP135, GADD45G, TYMS, H2BC13, RSF1, CDKN2B, PSMB11,
H2BC17, CENPL, LIN37, POLD4, YWHAG, KIF23, PSMD13, POLA1, CEP164, BUB3, KIF20A, MCM8, PLK4, CENPQ, SSNA1, TGFB2, PSMC5, TUBGCP3, H4C1, B9D2, ANAPC1, CCNE1, NUP133, STAG1, RBL2,
DHFR, NDEL1, POLD2, RFC3, CDK11B, SGO1, SMC3, DSN1, CDC6, PTTG2, CDC23, ORC6, CEP63, CEP250, E2F4, PSMA2, TUBA4A, MCM5, HSPA2, RBL1, RCC2, FEN1, PCM1, SMAD2, RANBP2,
NUP160, RPS27A, CEP76, PRKDC, RBX1, PRIM1, INCENP, PTTG1, SMARCA5, CDK6, HJURP, H2AC7, MPEG1, TINF2, PCNT, PSMB6, MYBL2, CUL1, CDC25B, ZBTB17, PSMD10, MAD1L1, PMF1, MIS12, CEP290,
SPC24, H2BC26, RUVBL1
